# KNS-62

Organism: Homo sapiens
Source: Harmonizome dataset Sanger Dependency Map Cancer Cell Line Proteomics
Set type: cell line
Association: gene-cell line associations by differential expression of genes across cell lines
Measurement: protein expression by mass spectrometry

Higher abundance (97):
ACO2, AGBL5, ARHGAP5, ARHGDIB, ARL6IP6, ATAD1, ATP2A2, CELSR1, CISD1, COX4I1, COX6C, COXFA4, CSNK1A1, CWC25, CXorf38, CYB5B, DAP3, DCAKD, DDR1, DDX18, DDX50, ERMP1, FAR1, FLOT2, GLUD1,
GLYCTK, GNAI1, GOLIM4, GPC1, HIBADH, HLA-E, HMOX2, HS1BP3, ITGA6, ITGB4, KIF11, KRT5, KRT6A, LAMB3, LPCAT4, MDC1, MDH2, MKKS, MMP13, MOGS, MRPL16, MRPL54, MRPS15, MRPS18B, MRPS22,
MRPS25, MRPS27, MRPS34, MRPS35, MRPS7, MT-CO2, MTND2P3, NAT10, NDUFA10, NDUFA5, NDUFA8, NDUFA9, NDUFAF4, NDUFC2, NDUFS2, NDUFS4, NDUFS5, NDUFS7, NDUFV1, NEO1, OPA1, OSTC, OXA1L, PARVB, POR,
PTCD3, SEC62, SEMA3C, SERPINB1, SLC16A7, SLC1A3, SLC3A2, SLC4A7, SLC7A5, ST14, STX6, SYPL1, TBL3, TFB1M, TM9SF3, TM9SF4, TMED2, TMED3, TTC4, UBFD1, VWA8, WDR36

Lower abundance (97):
ACAA2, ADSL, AGA, AGFG1, AIDA, BTD, BTF3L4, BZW1, C17orf75, CCDC22, CDK16, CHMP2B, CLGN, COPG2, COPS3, DCTN3, DDT, DNAJC9, DTYMK, DYNLRB1, ENSA, ETF1, FBXO2, GALK1, GINS3,
GLCE, GLO1, GPRIN1, GRAMD1A, HAUS6, HMGB3, ITCH, KIF16B, LANCL1, LASP1, LMBRD2, LOC105369341, LOC105375230, LRRFIP2, LSM12, LTN1, LYPLA2, MIEN1, MRPS6, MSK32, MUC3A, NACA2, NIF3L1, NPEPPS, OTUB1,
PAFAH1B1, PCBD2, PGLS, PLAA, PLD1, PLIN2, PLIN3, PLXND1, PMF1, PPP1R12A, PPP1R21, PRCC, PRIM1, PSAT1, RABL6, RPE, RPP25L, RPS15, RTF1, SGTA, SLAIN2, SNX1, SNX12, SNX2, SPAG9,
SRM, SRSF2, TBCB, TSN, TUBB4B, TUBB8, TXNDC17, UBE2L3, UBL4A, VBP1, VPS25, VPS4A, WDHD1, WDR1, YKT6, YTHDF3, YY1, ZKSCAN2, ZNF598, ZNF622, ZNF800, ZRANB2

Link: https://cellmodelpassports.sanger.ac.uk/passports/SIDM00606
